Sox5 (SRY (sex determining region Y)-box 5)
Mus musculus, ChIP-Atlas target genes

Method: ChIP-seq peaks within 1 kb of the transcription start site, averaged over public experiments; at most 1,000 genes are listed

Genes ranked by mean peak score (17):
- Oasl1 (2'-5' oligoadenylate synthetase-like 1)
- Asmt (acetylserotonin O-methyltransferase)
- Crebzf (CREB/ATF bZIP transcription factor)
- Vmn2r4 (vomeronasal 2, receptor 4)
- Rps29 (ribosomal protein S29)
- Zfp563 (zinc finger protein 563)
- Plekhg1 (pleckstrin homology and RhoGEF domain containing G1)
- Itih5 (inter-alpha-trypsin inhibitor, heavy chain 5)
- Commd1 (COMM domain containing 1)
- Sox5 (SRY (sex determining region Y)-box 5)
- Scn8a (sodium channel, voltage-gated, type VIII, alpha)
- Tmem267 (transmembrane protein 267)
- Fbxl19 (F-box and leucine-rich repeat protein 19)
- Mtres1 (mitochondrial transcription rescue factor 1)
- Grid2ip (glutamate receptor, ionotropic, delta 2 (Grid2) interacting protein 1)
- Tnfsf11 (tumor necrosis factor (ligand) superfamily, member 11)
- Mmp9 (matrix metallopeptidase 9)
